Transcription factor: Myo1c (myosin IC)
Species: Mus musculus
Database: TFLink, small- and large-scale evidence

Targets (62):
Ajuba, Amdhd2, Atxn2, Commd2, Ctcf, Cyhr1, Ddr1, Ddx19b, Ddx51, Dlg1, Dux, Fam171a1, Fiz1, Frg1, Fth1, Galr3, Gcat, Gm10715, Gm10717, Gm10718, Gm10719, Gm10720, Gm10722, Gm11168, Gm21738,
Gmfb, Grk6, Gtf3c6, H1f3, H1f8, Hps1, Hspa8, Junb, Knl1, Lamc1, Map9, Mrpl20, Mrpl46, Mrps11, Mtif2, Nob1, Noc4l, Oga, Samhd1, Septin9, Sfi1, Slc25a45, Slc39a3, Snrnp27, Snw1,
Taf13, Tex14, Timm21, Tmem237, Trmt10b, Tufm, Usp30, Vps37c, Wtap, Yeats4, Zc3h10, Zfp524
